Organism: Macaca mulatta
Source: Gene Ontology annotations
Aspect: biological process
Evidence codes: IEA electronic annotation

Genes annotated directly (2):
- E2F8 (E2F transcription factor 8): involved in, IEA
- E2F7 (E2F transcription factor 7): involved in, IEA

Further genes annotated to more specific terms (1):
- ASCL2 (achaete-scute family bHLH transcription factor 2)

GO term: chorionic trophoblast cell differentiation
The process in which relatively unspecialized cells of the ectoplacental cone acquire specialized structural and/or functional features that characterize chorionic trophoblasts. These cells will migrate towards the spongiotrophoblast layer and give rise to syncytiotrophoblasts of the labyrinthine layer.
Identifier: GO:0060718
Parent terms: is a cell differentiation; part of chorion development
Child terms with annotated genes: chorionic trophoblast cell development (1)
